# protein polyglutamylation

Organism: Mus musculus
Source: Gene Ontology annotations
Aspect: biological process
Evidence codes: IDA direct assay; IMP mutant phenotype; ISO sequence orthology; ISS sequence or structural similarity; TAS traceable author statement

The addition of one or more alpha-linked glutamyl units to the gamma carboxyl group of peptidyl-glutamic acid.

Genes annotated directly (10):
- Cep41 (centrosomal protein 41): involved in, ISS
- Cfap20 (cilia and flagella associated protein 20): involved in, ISS; ISO
- Tpgs1 (tubulin polyglutamylase complex subunit 1): acts upstream of or within, IMP (occurs in neuron) PMID:17360631
- Ttll1 (tubulin tyrosine ligase-like 1): acts upstream of or within, IMP PMID:20498047; IDA (has input PR:000050233; has output PR:000050232) PMID:29593216; IMP (has input PR:000050233; has output PR:000050232) PMID:29593216; IDA (occurs in cerebellum Purkinje cell layer) PMID:30420556 | involved in, TAS
- Ttll11 (tubulin tyrosine ligase-like family, member 11): acts upstream of or within, IDA PMID:20530212
- Ttll4 (tubulin tyrosine ligase-like family, member 4): acts upstream of or within, IDA PMID:20530212; IMP (has input PR:000050233; has output PR:000050232) PMID:29593216 | involved in, IDA PMID:21074048
- Ttll5 (tubulin tyrosine ligase-like family, member 5): acts upstream of or within, IMP PMID:23558686
- Ttll6 (tubulin tyrosine ligase-like family, member 6): acts upstream of or within, IDA PMID:20530212 | involved in, IDA PMID:21074048; IDA PMID:26829768
- Ttll7 (tubulin tyrosine ligase-like family, member 7): acts upstream of or within, IMP PMID:17360631 | involved in, IDA PMID:19152315; ISO
- Ttll9 (tubulin tyrosine ligase-like family, member 9): acts upstream of or within, IMP PMID:27257088

Identifier: GO:0018095
Parent terms: is a peptidyl-glutamic acid modification
